Organism: Homo sapiens
Source: Probes & Drugs

Targets (6):
- HTR3C (5-hydroxytryptamine receptor 3C): antagonist; drug target
- HTR3D (5-hydroxytryptamine receptor 3D): antagonist; drug target
- HTR3E (5-hydroxytryptamine receptor 3E): antagonist; drug target
- HTR3A (5-hydroxytryptamine receptor 3A): antagonist; drug target
- CHRNA7 (cholinergic receptor nicotinic alpha 7 subunit): partial agonist, antagonist; biochemical pActivity 7.16; cellular pActivity 5.11; drug target
- HTR3B (5-hydroxytryptamine receptor 3B): antagonist; drug target

Compound: Facinicline
